Organism: Homo sapiens
Source: Enrichr library Rummagene signatures
Set type: gene sets mined from supplementary tables of open-access papers
Resource: https://rummagene.com/

Labelled down (141):
- EEF1B2 (eukaryotic translation elongation factor 1 beta 2)
- CSNK2A1 (casein kinase 2 alpha 1)
- ANP32B (acidic nuclear phosphoprotein 32 family member B)
- XRCC5 (X-ray repair cross complementing 5)
- RPLP0P6 (ribosomal protein lateral stalk subunit P0 pseudogene 6)
- RBM14 (RNA binding motif protein 14)
- ACAT1 (acetyl-CoA acetyltransferase 1)
- ANXA5 (annexin A5)
- DDTL (D-dopachrome tautomerase like)
- IK (IK cytokine)
- PLEC (plectin)
- DHX9 (DExH-box helicase 9)
- PSMA7 (proteasome 20S subunit alpha 7)
- SLC25A5 (solute carrier family 25 member 5)
- HNRNPC (heterogeneous nuclear ribonucleoprotein C)
- NME2 (NME/NM23 nucleoside diphosphate kinase 2)
- RPS18 (ribosomal protein S18)
- RUVBL1 (RuvB like AAA ATPase 1)
- TOP2B (DNA topoisomerase II beta)
- SLC25A4 (solute carrier family 25 member 4)
- HSPA9 (heat shock protein family A (Hsp70) member 9)
- STMN1 (stathmin 1)
- KTN1 (kinectin 1)
- SMARCA5 (SNF2 related chromatin remodeling ATPase 5)
- PABPC3 (poly(A) binding protein cytoplasmic 3)
- EIF1AX (eukaryotic translation initiation factor 1A X-linked)
- H1-2 (H1.2 linker histone, cluster member)
- SRRM1 (serine and arginine repetitive matrix 1)
- API5 (apoptosis inhibitor 5)
- PPP1CC (protein phosphatase 1 catalytic subunit gamma)
- NDUFA5 (NADH:ubiquinone oxidoreductase subunit A5)
- NSMCE2 (NSE2 SUMO ligase component of SMC5/6 complex)
- HNRNPU (heterogeneous nuclear ribonucleoprotein U)
- ACTA1 (actin alpha 1, skeletal muscle)
- EIF1AY (eukaryotic translation initiation factor 1A Y-linked)
- NME2P1 (NME2 pseudogene 1)
- NOP56 (NOP56 ribonucleoprotein)
- RPS16 (ribosomal protein S16)
- ST13P4 (ST13, Hsp70 interacting protein pseudogene 4)
- LAP3 (leucine aminopeptidase 3)
- CDC37 (cell division cycle 37, HSP90 cochaperone)
- PRKDC (protein kinase, DNA-activated, catalytic subunit)
- VCP (valosin containing protein)
- CTNNA1 (catenin alpha 1)
- BMS1 (BMS1 ribosome biogenesis factor)
- NME1-NME2 (NME1-NME2 readthrough)
- DDX49 (DEAD-box helicase 49)
- MAGED2 (MAGE family member D2)
- PRKAR2A (protein kinase cAMP-dependent type II regulatory subunit alpha)
- PABPC1 (poly(A) binding protein cytoplasmic 1)
- RBM14-RBM4 (RBM14-RBM4 readthrough)
- RANBP1 (RAN binding protein 1)
- LETM1 (leucine zipper and EF-hand containing transmembrane protein 1)
- PARP1 (poly(ADP-ribose) polymerase 1)
- MYH9 (myosin heavy chain 9)
- DSP (desmoplakin)
- ECPAS (Ecm29 proteasome adaptor and scaffold)
- EBNA1BP2 (EBNA1 binding protein 2)
- GOLGA4 (golgin A4)
- SUGT1 (SGT1 assembly cochaperone of MIS12 kinetochore complex)
- RFC3 (replication factor C subunit 3)
- HNRNPA1L3 (heterogeneous nuclear ribonucleoprotein A1 like 3)
- HSP90AA4P (heat shock protein 90 alpha family class A member 4, pseudogene)
- RPS9 (ribosomal protein S9)
- NUP93 (nucleoporin 93)
- TPR (translocated promoter region, nuclear basket protein)
- PRP4K (pre-mRNA processing factor kinase PRP4K)
- BUD31 (BUD31 spliceosome associated protein)
- PRKCSH (PRKCSH beta subunit of glucosidase II)
- NUCLEOLIN (nucleolin multifunctional protein)
- TOMM70 (translocase of outer mitochondrial membrane 70)
- PRPF40A (pre-mRNA processing factor 40A)
- DDT (D-dopachrome tautomerase)
- CBX3 (chromobox 3)
- DDX17 (DEAD-box helicase 17)
- RPL17 (ribosomal protein L17)
- ADH5 (alcohol dehydrogenase 5 (class III), chi polypeptide)
- CCT5 (chaperonin containing TCP1 subunit 5)
- HNRNPCL1 (heterogeneous nuclear ribonucleoprotein C like 1)
- EEF1G (eukaryotic translation elongation factor 1 gamma)
- NACA (nascent polypeptide associated complex subunit alpha)
- RPLP2 (ribosomal protein lateral stalk subunit P2)
- MCM5 (minichromosome maintenance complex component 5)
- HSD17B12 (hydroxysteroid 17-beta dehydrogenase 12)
- YME1L1 (YME1 like 1 ATPase)
- CCT2 (chaperonin containing TCP1 subunit 2)
- HSP90AA1 (heat shock protein 90 alpha family class A member 1)
- HADHB (hydroxyacyl-CoA dehydrogenase trifunctional multienzyme complex subunit beta)
- TACO1 (translational activator of cytochrome c oxidase I)
- PPIB (peptidylprolyl isomerase B)
- SAFB (scaffold attachment factor B)
- RPS15 (ribosomal protein S15)
- HNRNPA1 (heterogeneous nuclear ribonucleoprotein A1)
- HSPD1 (heat shock protein family D (Hsp60) member 1)
- PIN4 (peptidylprolyl cis/trans isomerase, NIMA-interacting 4)
- UBA6 (ubiquitin like modifier activating enzyme 6)
- SMC2 (structural maintenance of chromosomes 2)
- ERH (ERH mRNA splicing and mitosis factor)
- LASP1 (LIM and SH3 protein 1)
- MTHFD2 (methylenetetrahydrofolate dehydrogenase (NADP+ dependent) 2, methenyltetrahydrofolate cyclohydrolase)
- ALYREF (Aly/REF export factor)
- GNL3 (G protein nucleolar 3)
- HNRNPA1L2 (heterogeneous nuclear ribonucleoprotein A1 like 2)
- NUMA1 (nuclear mitotic apparatus protein 1)
- PGK1 (phosphoglycerate kinase 1)
- CANX (calnexin)
- PPP1R10 (protein phosphatase 1 regulatory subunit 10)
- ST13 (ST13 Hsp70 interacting protein)
- HMBS (hydroxymethylbilane synthase)
- PDIA3 (protein disulfide isomerase family A member 3)
- PRCC (proline rich mitotic checkpoint control factor)
- CS (citrate synthase)
- RDX (radixin)
- HSPH1 (heat shock protein family H (Hsp110) member 1)
- ARL6IP1 (ARL6 interacting reticulophagy regulator 1)
- RPLP0 (ribosomal protein lateral stalk subunit P0)
- HEATR1 (HEAT repeat containing 1)
- FTSJ3 (FtsJ RNA 2'-O-methyltransferase 3)
- TRAP1 (TNF receptor associated protein 1)
- HNRNPCL2 (heterogeneous nuclear ribonucleoprotein C like 2)
- CALR (calreticulin)
- EIF4EBP1 (eukaryotic translation initiation factor 4E binding protein 1)
- HNRNPCL4 (heterogeneous nuclear ribonucleoprotein C like 4)
- ST13P5 (ST13, Hsp70 interacting protein pseudogene 5)
- ATP5PD (ATP synthase peripheral stalk subunit d)
- YARS1 (tyrosyl-tRNA synthetase 1)
- IMPDH2 (inosine monophosphate dehydrogenase 2)
- HSPA8 (heat shock protein family A (Hsp70) member 8)
- SSBP1 (single stranded DNA binding protein 1)
- DARS2 (aspartyl-tRNA synthetase 2, mitochondrial)
- PLRG1 (pleiotropic regulator 1)
- HNRNPDL (heterogeneous nuclear ribonucleoprotein D like)
- CSNK2A3 (casein kinase 2 alpha 3)
- EIF5B (eukaryotic translation initiation factor 5B)
- GSTP1 (glutathione S-transferase pi 1)
- PACSIN2 (protein kinase C and casein kinase substrate in neurons 2)
- TOP1 (DNA topoisomerase I)
- RPL7 (ribosomal protein L7)
- DDX27 (DEAD-box helicase 27)
- AIFM1 (apoptosis inducing factor mitochondria associated 1)
- RPS25 (ribosomal protein S25)

Gene list: PMC7821425-Table 2.xlsx-Down-regulated proteins-Gene Name
Study: PMC7821425
